Organism: Homo sapiens
Source: miEAA, NPInter mature

microRNAs (1):
- hsa-miR-615-3p

microRNA set: GADD45GIP1
